Gene list: azole transport
Species: Homo sapiens
Database: Harmonizome dataset GO Biological Process Annotations
Description: The directed movement of azoles, heterocyclic compounds found in many biologically important substances, into, out of or within a cell, or between cells, by means of some agent such as a transporter or pore. (Gene Ontology, GO_0045117)
Link: http://amigo.geneontology.org/amigo/term/GO:0045117
Set type: biological process
Association: gene-biological process associations from curated gene annotations
Measurement: association by literature curation

Genes (18):
SLC19A2, EDNRA, SLC19A3, ADA, SLC38A3, EDN1, SLC15A4, SLC22A2, SLC22A3, YWHAZ, LYN, SNAP23, SLC35F3, ADORA3, BTK, ADCYAP1, SLC38A7, TSPAN1
